# regulation of integrin activation

Organism: Mus musculus
Source: Gene Ontology annotations
Aspect: biological process
Evidence codes: IEA electronic annotation; IMP mutant phenotype; ISO sequence orthology; ISS sequence or structural similarity

Any process that modulates the frequency, rate, or extent of integrin activation.

Genes annotated directly (3):
- Farp2 (FERM, RhoGEF and pleckstrin domain protein 2): involved in, IMP PMID:20702777
- Fblim1 (filamin binding LIM protein 1): involved in, ISS; IEA; ISO
- Selp (selectin, platelet): involved in, ISS; IEA; ISO

Further genes annotated to more specific terms (16):
Cd24a, Cdh17, Cxcl13, Fermt1, Fermt2, Foxc2, Jam3, Kif14, P2ry12, Pcsk5, Piezo1, Plek, Ptger4, Rap1b, Rasip1, Skap1

Identifier: GO:0033623
Synonyms: regulation of integrin complex activation
Parent terms: is a regulation of protein-containing complex assembly
Regulates: regulates integrin activation
Child terms with annotated genes: negative regulation of integrin activation (3); positive regulation of integrin activation (13)
